Organism: Homo sapiens
Source: Harmonizome dataset HPO Gene-Disease Associations
Set type: phenotype
Association: gene-phenotype associations by mapping disease genes to disease phenotypes
Measurement: association by data aggregation

Genes (8):
- CYBA (cytochrome b-245 alpha chain)
- CYBB (cytochrome b-245 beta chain)
- FLG (filaggrin)
- HPGD (15-hydroxyprostaglandin dehydrogenase)
- NCF1 (neutrophil cytosolic factor 1)
- NCF2 (neutrophil cytosolic factor 2)
- STAT3 (signal transducer and activator of transcription 3)
- ZAP70 (zeta chain of T cell receptor associated protein kinase 70)

Gene set: eczematoid dermatitis
Link: http://compbio.charite.de/hpoweb/showterm?id=HP:0000976
